Organism: Drosophila melanogaster
Source: Gene Ontology annotations
Aspect: cellular component
Evidence codes: IDA direct assay

Genes annotated directly (1):
- Arl8 (ADP ribosylation factor-like 8): located in, IDA PMID:30115618

GO term: S bouton
Synaptic bouton found in the ventral horn of the spinal cord. S boutons range in diameter from 0.5 to 8 um and contain spherical synaptic vesicles.
Identifier: GO:1990027
Parent terms: is a terminal bouton
